Organism: Sus scrofa
Source: Gene Ontology annotations
Aspect: molecular function
Evidence codes: IEA electronic annotation

Genes annotated directly (1):
- SRXN1 (sulfiredoxin 1): enables, IEA

Further genes annotated to more specific terms (59):
- PDIA4 (protein disulfide isomerase family A member 4)
- TXNDC8 (thioredoxin domain containing 8)
- A0A4X1UN71
- TXN2 (thioredoxin 2)
- SELENBP1 (selenium binding protein 1)
- A0A5G2RBR6
- ERO1A (endoplasmic reticulum oxidoreductase 1 alpha)
- PDIA5 (protein disulfide isomerase family A member 5)
- A0A4X1VQL6
- IFI30 (IFI30 lysosomal thiol reductase)
- TXNL1 (thioredoxin like 1)
- MSRB2 (methionine sulfoxide reductase B2)
- SQOR (sulfide quinone oxidoreductase)
- TMX1 (thioredoxin related transmembrane protein 1)
- GSTO2 (glutathione S-transferase omega 2)
- TXNRD1 (thioredoxin reductase 1)
- CLIC1 (chloride intracellular channel 1)
- PCYOX1L (prenylcysteine oxidase 1 like)
- GSR (glutathione-disulfide reductase)
- TXNDC17 (thioredoxin domain containing 17)
- A0A287ANJ1
- GLRX (glutaredoxin)
- COA6 (cytochrome c oxidase assembly factor 6)
- PDIA3 (protein disulfide isomerase family A member 3)
- A0A8W4F648
- SUOX (sulfite oxidase)
- P4HB (prolyl 4-hydroxylase subunit beta)
- CHCHD4 (coiled-coil-helix-coiled-coil-helix domain containing 4)
- NXN (nucleoredoxin)
- TXNDC2 (thioredoxin domain containing 2)
- COA7 (cytochrome c oxidase assembly factor 7)
- GFER (growth factor, augmenter of liver regeneration)
- SCO2 (synthesis of cytochrome C oxidase 2)
- TXNDC12 (thioredoxin domain containing 12)
- A0A4X1TW40
- MSRA (methionine sulfoxide reductase A)
- PGK1 (phosphoglycerate kinase 1)
- MSRB3 (methionine sulfoxide reductase B3)
- A0A287BCA6
- CCS (copper chaperone for superoxide dismutase)
- PCYOX1 (prenylcysteine oxidase 1)
- TXN (thioredoxin)
- SESN2 (sestrin 2)
- ERO1B (endoplasmic reticulum oxidoreductase 1 beta)
- SUMF1 (sulfatase modifying factor 1)
- QSOX1 (quiescin sulfhydryl oxidase 1)
- TXNRD3 (thioredoxin reductase 3)
- TXNDC5 (thioredoxin domain containing 5)
- MSRB1 (methionine sulfoxide reductase B1)
- QSOX2 (quiescin sulfhydryl oxidase 2)
- CLIC3 (chloride intracellular channel 3)
- TMX3 (thioredoxin related transmembrane protein 3)
- SELENOT (selenoprotein T)
- TXNRD2 (thioredoxin reductase 2)
- GSTO1 (glutathione S-transferase omega 1)
- A0A8W4FJQ9
- DLD (dihydrolipoamide dehydrogenase)
- DNAJC10 (DnaJ heat shock protein family (Hsp40) member C10)
- TMX2 (thioredoxin related transmembrane protein 2)

GO term: oxidoreductase activity, acting on a sulfur group of donors
Catalysis of an oxidation-reduction (redox) reaction in which a sulfur-containing group acts as a hydrogen or electron donor and reduces a hydrogen or electron acceptor.
Identifier: GO:0016667
Synonyms: oxidoreductase activity, acting on sulphur group of donors
Parent terms: is a oxidoreductase activity
Child terms with annotated genes: disulfide oxidoreductase activity (46); oxidoreductase activity, acting on a sulfur group of donors, NAD(P) as acceptor (9); oxidoreductase activity, acting on a sulfur group of donors, oxygen as acceptor (11); oxidoreductase activity, acting on a sulfur group of donors, disulfide as acceptor (8); oxidoreductase activity, acting on a sulfur group of donors, quinone or similar compound as acceptor (5); sulfiredoxin activity (2)
